PAK1
Homo sapiens, Harmonizome dataset NURSA Protein-Protein Interactions

p21 protein (Cdc42/Rac)-activated kinase 1. This gene encodes a family member of serine/threonine p21-activating kinases, known as PAK proteins. These proteins are critical effectors that link RhoGTPases to cytoskeleton reorganization and nuclear signaling, and they serve as targets for the small GTP binding proteins Cdc42 and Rac. This specific family member regulates cell motility and morphology. Alternatively spliced transcript variants encoding different isoforms have been found for this gene. [provided by RefSeq, Apr 2010] (NCBI Entrez Gene Database, 5058)

Link: http://www.ncbi.nlm.nih.gov/gene/5058
Set type: interacting protein
Association: protein-protein associations by co-occurrence of proteins in complexes recovered using IP-MS
Measurement: protein complex by immuno-precipitation followed by mass spectrometry

Genes (5):
- ARHGEF6 (Rac/Cdc42 guanine nucleotide exchange factor 6)
- ARHGEF7 (Rho guanine nucleotide exchange factor 7)
- GIT1 (GIT ArfGAP 1)
- GIT2 (GIT ArfGAP 2)
- PAK2 (p21 (RAC1) activated kinase 2)
